IFT43 (Homo sapiens): relations recorded in MSigDB transcription factor motif sets

IFT43 has its expression controlled by ATF3; ATP12A; ETS2; NF1; NKX2-1; PITX2; STAT1; STAT3; STAT5A; STAT5B.